Organism: Mus musculus
Source: Rat Genome Database disease ontology annotations
Evidence codes: IAGP association of genotype and phenotype; ISO sequence orthology

Genes annotated directly (4):
- Yars1 (tyrosyl-tRNA synthetase 1): ISO from ClinVar PMID:25741868
- Fas (Fas cell surface death receptor): ISO from ClinVar PMID:25741868
- Aars1 (alanyl-tRNA synthetase 1): ISO from ClinVar PMID:25741868
- Slc11a2 (solute carrier family 11 (proton-coupled divalent metal ion transporters), member 2): IAGP PMID:9241278; ISO PMID:16439678; ISO PMID:9448300

Further genes annotated to more specific terms (44):
- Hp (haptoglobin)
- F7 (coagulation factor VII)
- Slc29a3 (solute carrier family 29 (nucleoside transporters), member 3)
- Gm25541 (predicted gene, 25541)
- Itga2 (integrin alpha 2)
- Sod1 (superoxide dismutase 1, soluble)
- Il6 (interleukin 6)
- Kat5 (K(lysine) acetyltransferase 5)
- Hfe (homeostatic iron regulator)
- Pten (phosphatase and tensin homolog)
- Hcfc1 (host cell factor C1)
- Steap3 (STEAP family member 3)
- Tmprss6 (transmembrane serine protease 6)
- Cryba1 (crystallin, beta A1)
- Gsr (glutathione reductase)
- Irx5 (Iroquois homeobox 5)
- Hamp (hepcidin antimicrobial peptide)
- Pon1 (paraoxonase 1)
- Atp7a (ATPase, copper transporting, alpha polypeptide)
- Cst3 (cystatin C)
- Tfrc (transferrin receptor)
- Kras (Kras proto-oncogene, GTPase)
- Gpx1 (glutathione peroxidase 1)
- Mpo (myeloperoxidase)
- Tnf (tumor necrosis factor)
- Lrp2 (low density lipoprotein receptor-related protein 2)
- App (amyloid beta precursor protein)
- Alas2 (aminolevulinic acid synthase 2, erythroid)
- Ireb2 (iron responsive element binding protein 2)
- Pla2g6 (phospholipase A2, group VI)
- Echs1 (enoyl Coenzyme A hydratase, short chain, 1, mitochondrial)
- Fn1 (fibronectin 1)
- Mb (myoglobin)
- Gnb2 (guanine nucleotide binding protein (G protein), beta 2)
- Unc93b1 (unc-93 homolog B1, TLR signaling regulator)
- Trf (transferrin)
- C1qa (complement component 1, q subcomponent, alpha polypeptide)
- Gldc (glycine decarboxylase)
- Crp (C-reactive protein, pentraxin-related)
- Cul4b (cullin 4B)
- Slc4a1 (solute carrier family 4 (anion exchanger), member 1)
- Cdk13 (cyclin dependent kinase 13)
- Col17a1 (collagen, type XVII, alpha 1)
- Sox5 (SRY (sex determining region Y)-box 5)

Disease: hypochromic anemia
An anemia that is characterized by a decrease in the ratio of the weight of hemoglobin to the volume of the erythrocyte. As a result, the red cells have an area of central pallor which is increased in size. The leading cause is iron deficiency.
Identifier: DOID:11759
Synonyms: chloroses; chlorosis; hypochromic anemias
Parent terms: is a anemia
Child terms with annotated genes: hypochromic microcytic anemia (45)
